Phenotype: Abnormal circulating IgE concentration
Species: Homo sapiens
Database: Human Phenotype Ontology gene annotations
Description: An abnormal deviation from normal levels of IgE immunoglobulin in blood.
Identifier: HP:0410241
Synonyms: Abnormal circulating IgE level; Abnormal IgE level in blood
Parent terms: is a Abnormal circulating immunoglobulin concentration
Child terms with annotated genes: Increased circulating IgE concentration (52); Decreased circulating IgE concentration (11)

Genes in whose patients this phenotype was looked for and not seen (7):
- IKBKG : ectodermal dysplasia and immunodeficiency 1 (OMIM:300291, 0/1)
- IKZF2 : immunodysregulation with variable immunodeficiency and autoimmunity (OMIM:621233, 0/1)
- MAN2B2 : Congenital disorder of glycosylation, type 1EE (OMIM:621140, 0/1)
- PDCD1 (programmed cell death 1): autoimmune disease with susceptibility to mycobacterium tuberculosis (OMIM:621004, 0/1)
- SPINK5 : Netherton syndrome (OMIM:256500, 0/1)
- TOP2B (DNA topoisomerase II beta): B-cell immunodeficiency, distal limb anomalies, and urogenital malformations (OMIM:609296, 0/1)
- ZAP70 (zeta chain of T cell receptor associated protein kinase 70): combined immunodeficiency due to ZAP70 deficiency (OMIM:269840, 0/2)

Further genes annotated to more specific terms (62):
ADA ADAM17 ARPC5 BACH2 BTK CARD10 CARD11 CARD9 CASP10 CD247 CD40 CD40LG CDSN COL7A1 COPZ1 DCLRE1C DOCK11 DOCK8 DSG1 EGFR EXTL3 FAS FASLG FOXP3 GPC3
GPC4 IKBKG IKZF2 IL21 IL2RA IL2RG IL6R IL6ST IL7R IPO8 IRAK4 IRF4 ITGAV KRT74 KRT9 LCK MAN2B2 NBN NCKAP1L NFKBIA NSMCE3 PGM3 POLD3 RAG1 RAG2
SLC19A1 SPINK5 STAT3 STAT5B STAT6 TCF3 TGFB1 TOM1 TRAF3 TYK2 WAS ZNF341
